# abnormal tail development

Organism: Mus musculus (genes given as human orthologs)
Source: Harmonizome dataset MPO Gene-Phenotype Associations
Set type: phenotype
Association: gene-phenotype associations from phenotyping studies of knockout mice
Measurement: association by various assays depending on phenotype

anomaly in the formation of the tail (Mammalian Phenotype Ontology, MP_0006281)

Genes (26):
AXIN1 AXIN2 BRCA1 BRWD3 CCDC134 CORO1C CSNK2A1 DACT1 DYNC2LI1 FGFR1 FN1 LMX1A LRP6 MSGN1 MTHFD1 NR6A1 PALB2 QKI ROR2 SHB TBX6 TBXT TCF4 TMED2 TP63
WNT3A

Link: http://www.informatics.jax.org/searches/Phat.cgi?id=MP:0006281
